Set: MARK2
Species: Homo sapiens
Database: Harmonizome dataset KEA Substrates of Kinases
Description: MAP/microtubule affinity-regulating kinase 2. This gene encodes a member of the Par-1 family of serine/threonine protein kinases. The protein is an important regulator of cell polarity in epithelial and neuronal cells, and also controls the stability of microtubules through phosphorylation and inactivation of several microtubule-associating proteins. The protein localizes to cell membranes. Multiple transcript variants encoding different isoforms have been found for this gene. [provided by RefSeq, Jul 2009] (NCBI Entrez Gene Database, 2011)
Link: http://www.ncbi.nlm.nih.gov/gene/2011
Set type: kinase
Association: substrate-kinase associations from low-throughput or high-throughput phosphoproteomics data
Measurement: association by data aggregation

Genes (14):
ARHGEF2, BAIAP2, CRTC2, HDAC4, HDAC5, HDAC7, MAPT, MARK2, PARD3, RAB11FIP2, RNF41, SFN, STK11, UTRN
